GO term: N-acetyltransferase activity
Species: Aspergillus nidulans FGSC A4
Database: Gene Ontology annotations
Description: Catalysis of the transfer of an acetyl group to a nitrogen atom on the acceptor molecule.
Identifier: GO:0008080
Parent terms: is a acetyltransferase activity
Child terms with annotated genes: aralkylamine N-acetyltransferase activity (1); glucosamine 6-phosphate N-acetyltransferase activity (2); protein N-acetyltransferase activity (20); tRNA cytidine N4-acetyltransferase activity (1); mRNA cytidine N-acetyltransferase activity (1); 18S rRNA cytidine N-acetyltransferase activity (1)
Aspect: molecular function
Evidence codes: IBA biological aspect of ancestor; IEA electronic annotation

Genes annotated directly (5):
- ANIA_00247 (ribosome biosynthesis protein KRE33): enables, IEA
- ANIA_02479 (protein ngn16): enables, IBA; IEA
- ANIA_05866 (polyamine acetyltransferase): enables, IEA
- ANIA_06411 (protein ngn28): enables, IBA; IEA
- ANIA_10478 (uncharacterized protein): enables, IEA

Genes annotated directly: enables, IBA (4):
ANIA_00626, ANIA_00743, ANIA_05946, ANIA_08749

Further genes annotated to more specific terms (20):
ANIA_01328, ANIA_01416, ANIA_01504, ANIA_02745, ANIA_03071, ANIA_03825, ANIA_03828, ANIA_03907, ANIA_04993, ANIA_05093, ANIA_05345, ANIA_05640, ANIA_08604, ANIA_08807, ANIA_10336, esa1, gcnE, gup1, hat1, pbsA
